Hypertensive heart and/or renal disease
Homo sapiens, Enrichr library PheWeb 2019

Set type: genes mapped to variants associated with a trait
Resource: http://pheweb.sph.umich.edu/

Genes (23):
ADGRL3, ARRDC3, CDCA2, CERS4, CHLSN, DYNC1I1, ELMO2, FAM180A, GRHL1, MATN1, MID1IP1, NOVA1, NPHP4, PDGFD, PMFBP1, VDR, VIT, ZDHHC14, ZDHHC7, ZNF260, ZNF43, ZNF529, ZNF566
